Gene set: Bacterial Infection Pathways
Species: Homo sapiens
Database: Enrichr library Reactome Pathways 2024
Set type: genes taking part in a curated pathway
Resource: https://reactome.org/download-data

Genes (143):
- MAP2K3 (mitogen-activated protein kinase kinase 3)
- STAM2 (signal transducing adaptor molecule 2)
- KPNA1 (karyopherin subunit alpha 1)
- RV2779C
- SH3KBP1 (SH3 domain containing kinase binding protein 1)
- FGD1 (FYVE, RhoGEF and PH domain containing 1)
- RV1281C
- SNAP25 (synaptosome associated protein 25)
- SV2B (synaptic vesicle glycoprotein 2B)
- NTNHA
- ESXH
- IRTA
- RPOZ
- ANTXR2 (ANTXR cell adhesion molecule 2)
- HA17
- GUCY2C (guanylate cyclase 2C)
- ANTXR1 (ANTXR cell adhesion molecule 1)
- PSTS1
- UBA52 (ubiquitin A-52 residue ribosomal protein fusion product 1)
- MAP2K6 (mitogen-activated protein kinase kinase 6)
- HBEGF (heparin binding EGF like growth factor)
- CD9 (CD9 molecule)
- PTPA (protein phosphatase 2 phosphatase activator)
- CPNT
- BOTF
- DUSP16 (dual specificity phosphatase 16)
- CTNNB1 (catenin beta 1)
- GSK3A (glycogen synthase kinase 3 alpha)
- SV2A (synaptic vesicle glycoprotein 2A)
- SH3GL3 (SH3 domain containing GRB2 like 3, endophilin A3)
- ESXG
- RV1280C
- BOTD
- KPNB1 (karyopherin subunit beta 1)
- STA1
- SECG
- RV3654C
- LTF (lactotransferrin)
- MAPK3 (mitogen-activated protein kinase 3)
- LEF
- ESXA
- IRTB
- TRX-2
- TRIM27 (tripartite motif containing 27)
- MAPK1 (mitogen-activated protein kinase 1)
- HSP90AA1 (heat shock protein 90 alpha family class A member 1)
- RNF213 (ring finger protein 213)
- STX1B (syntaxin 1B)
- BOTA
- RAB5A (RAB5A, member RAS oncogene family)
- ENO1 (enolase 1)
- RV2238C
- CALM1 (calmodulin 1)
- TPO (thyroid peroxidase)
- SODB
- PGK1 (phosphoglycerate kinase 1)
- BFR
- TRXB
- AHPC
- INLB
- EEF2 (eukaryotic translation elongation factor 2)
- LPRM
- PRDX1 (peroxiredoxin 1)
- VPS33B (VPS33B late endosome and lysosome associated)
- CTNND1 (catenin delta 1)
- GRB2 (growth factor receptor bound protein 2)
- MAP2K4 (mitogen-activated protein kinase kinase 4)
- RV1282C
- NOS2 (nitric oxide synthase 2)
- SYT2 (synaptotagmin 2)
- CBL (Cbl proto-oncogene)
- SECE
- KATG
- PDCD6IP (programmed cell death 6 interacting protein)
- TXNRD1 (thioredoxin reductase 1)
- B2M (beta-2-microglobulin)
- VAMP2 (vesicle associated membrane protein 2)
- STX1A (syntaxin 1A)
- HA-33
- RV1410C
- RV3364C
- SFPQ (splicing factor proline and glutamine rich)
- CORO1A (coronin 1A)
- SECY
- SAPM
- MT2748
- DLAT (dihydrolipoamide S-acetyltransferase)
- CBLL1 (Cbl proto-oncogene like 1)
- TRXA
- RPOC
- UBC (ubiquitin C)
- MAP2K1 (mitogen-activated protein kinase kinase 1)
- TLR2 (toll like receptor 2)
- VAMP1 (vesicle associated membrane protein 1)
- STAM (signal transducing adaptor molecule)
- MAP2K7 (mitogen-activated protein kinase kinase 7)
- SECA2
- RPS27A (ribosomal protein S27a)
- BOTG
- CYA
- SODC
- INLA
- MAP2K2 (mitogen-activated protein kinase kinase 2)
- NHERF4 (NHERF family PDZ scaffold protein 4)
- FURIN (furin, paired basic amino acid cleaving enzyme)
- SH3GL1 (SH3 domain containing GRB2 like 1, endophilin A2)
- ADHE2
- EIS
- SECF
- MET (MET proto-oncogene, receptor tyrosine kinase)
- MRC1 (mannose receptor C-type 1)
- RV1283C
- RPOA
- LPDC
- ATP6V1H (ATPase H+ transporting V1 subunit H)
- RPOB
- HGS (hepatocyte growth factor-regulated tyrosine kinase substrate)
- SECA1
- PPE2
- RV2895C
- SH3GL2 (SH3 domain containing GRB2 like 2, endophilin A1)
- RV3655C
- SV2C (synaptic vesicle glycoprotein 2C)
- BFRB
- UBB (ubiquitin B)
- BOTE
- HA70
- CDH1 (cadherin 1)
- CTSG (cathepsin G)
- HSP90AB1 (heat shock protein 90 alpha family class B member 1)
- GGTA1 (glycoprotein alpha-galactosyltransferase 1 (inactive))
- EPS15 (epidermal growth factor receptor pathway substrate 15)
- TETX
- SECD
- AHPD
- SRC (SRC proto-oncogene, non-receptor tyrosine kinase)
- RAB7A (RAB7A, member RAS oncogene family)
- BOTB
- NME1 (NME/NM23 nucleoside diphosphate kinase 1)
- SYT1 (synaptotagmin 1)
- GLBN
- LPRG
- MSRA (methionine sulfoxide reductase A)
